Cardiomyopathy hypertrophic
Homo sapiens, miEAA, MNDR precursor

microRNAs (419):
hsa-mir-324, hsa-mir-1179, hsa-mir-663b, hsa-mir-30b, hsa-mir-513b, hsa-mir-92b, hsa-mir-611, hsa-mir-320a, hsa-mir-422a, hsa-mir-448, hsa-mir-624, hsa-mir-338, hsa-mir-598, hsa-mir-382, hsa-mir-612, hsa-mir-577, hsa-mir-600, hsa-mir-204, hsa-mir-944, hsa-mir-615, hsa-mir-184, hsa-mir-20a, hsa-mir-548c, hsa-mir-146a, hsa-let-7g,
hsa-mir-595, hsa-mir-1266, hsa-mir-144, hsa-mir-647, hsa-mir-629, hsa-mir-484, hsa-mir-31, hsa-mir-520g, hsa-mir-34b, hsa-mir-323a, hsa-mir-589, hsa-mir-361, hsa-mir-32, hsa-mir-302a, hsa-mir-99b, hsa-mir-544a, hsa-mir-874, hsa-mir-373, hsa-mir-1231, hsa-mir-95, hsa-mir-492, hsa-mir-766, hsa-mir-487b, hsa-mir-1301, hsa-mir-642b,
hsa-mir-142, hsa-mir-642a, hsa-mir-635, hsa-mir-661, hsa-mir-523, hsa-mir-557, hsa-mir-27a, hsa-mir-769, hsa-mir-627, hsa-mir-637, hsa-mir-122, hsa-mir-346, hsa-mir-381, hsa-mir-628, hsa-mir-10b, hsa-mir-625, hsa-mir-22, hsa-mir-125a, hsa-mir-93, hsa-mir-570, hsa-mir-520a, hsa-mir-216a, hsa-mir-151b, hsa-mir-574, hsa-mir-659,
hsa-mir-424, hsa-mir-933, hsa-mir-302b, hsa-mir-9-3, hsa-mir-99a, hsa-mir-19a, hsa-mir-302f, hsa-mir-147b, hsa-mir-542, hsa-mir-298, hsa-mir-216b, hsa-mir-193b, hsa-mir-938, hsa-mir-198, hsa-mir-383, hsa-mir-599, hsa-mir-758, hsa-mir-205, hsa-mir-342, hsa-mir-498, hsa-mir-378c, hsa-mir-1293, hsa-mir-485, hsa-mir-137, hsa-mir-545,
hsa-mir-208b, hsa-mir-3148, hsa-mir-487a, hsa-mir-744, hsa-mir-200b, hsa-mir-593, hsa-mir-17, hsa-mir-660, hsa-mir-301a, hsa-mir-376b, hsa-mir-522, hsa-mir-1299, hsa-mir-211, hsa-mir-192, hsa-mir-493, hsa-mir-1297, hsa-mir-185, hsa-mir-193a, hsa-mir-1271, hsa-mir-30d, hsa-mir-488, hsa-mir-527, hsa-mir-181d, hsa-mir-590, hsa-mir-508,
hsa-mir-1256, hsa-mir-1471, hsa-mir-614, hsa-mir-633, hsa-mir-379, hsa-mir-320e, hsa-mir-325, hsa-mir-136, hsa-mir-510, hsa-mir-1207, hsa-mir-526b, hsa-mir-130b, hsa-mir-30a, hsa-mir-675, hsa-mir-575, hsa-mir-331, hsa-mir-632, hsa-mir-500a, hsa-mir-375, hsa-mir-1180, hsa-mir-326, hsa-mir-1290, hsa-mir-377, hsa-mir-365b, hsa-mir-648,
hsa-mir-616, hsa-mir-378i, hsa-mir-154, hsa-mir-617, hsa-mir-494, hsa-mir-378a, hsa-mir-621, hsa-mir-371a, hsa-mir-668, hsa-mir-20b, hsa-mir-1260a, hsa-mir-449b, hsa-mir-942, hsa-mir-133a-1, hsa-mir-518f, hsa-mir-765, hsa-mir-1228, hsa-mir-18a, hsa-mir-197, hsa-mir-432, hsa-mir-630, hsa-mir-596, hsa-mir-1229, hsa-mir-367, hsa-mir-191,
hsa-mir-454, hsa-mir-718, hsa-mir-378e, hsa-mir-141, hsa-mir-410, hsa-mir-582, hsa-mir-149, hsa-mir-127, hsa-mir-449a, hsa-mir-1249, hsa-mir-525, hsa-mir-1273c, hsa-mir-619, hsa-mir-106a, hsa-mir-1-1, hsa-mir-18b, hsa-mir-302d, hsa-mir-10a, hsa-mir-190a, hsa-mir-374a, hsa-mir-1323, hsa-mir-517a, hsa-mir-662, hsa-mir-133a-2, hsa-mir-451b,
hsa-mir-187, hsa-mir-592, hsa-mir-411, hsa-mir-505, hsa-mir-409, hsa-mir-641, hsa-mir-539, hsa-mir-532, hsa-mir-636, hsa-mir-519b, hsa-mir-1469, hsa-mir-210, hsa-mir-511, hsa-mir-650, hsa-mir-646, hsa-mir-9-2, hsa-mir-1224, hsa-mir-302e, hsa-mir-96, hsa-mir-564, hsa-mir-3940, hsa-mir-4306, hsa-mir-199a-2, hsa-mir-362, hsa-mir-340,
hsa-mir-28, hsa-mir-27b, hsa-mir-3186, hsa-mir-212, hsa-mir-567, hsa-mir-3151, hsa-mir-500b, hsa-mir-551a, hsa-mir-1322, hsa-mir-3163, hsa-mir-2355, hsa-mir-330, hsa-mir-520f, hsa-mir-489, hsa-mir-301b, hsa-mir-378h, hsa-mir-1915, hsa-mir-520d, hsa-mir-605, hsa-mir-130a, hsa-mir-147a, hsa-mir-145, hsa-mir-15a, hsa-mir-199b, hsa-mir-148b,
hsa-mir-378f, hsa-mir-25, hsa-mir-602, hsa-mir-345, hsa-mir-1258, hsa-mir-524, hsa-mir-608, hsa-mir-221, hsa-mir-640, hsa-mir-497, hsa-mir-335, hsa-mir-151a, hsa-mir-610, hsa-mir-370, hsa-mir-300, hsa-mir-561, hsa-mir-922, hsa-mir-1181, hsa-mir-224, hsa-mir-34a, hsa-mir-140, hsa-mir-143, hsa-mir-107, hsa-mir-519c, hsa-mir-452,
hsa-mir-30e, hsa-mir-328, hsa-mir-548b, hsa-mir-206, hsa-mir-657, hsa-mir-1202, hsa-mir-571, hsa-mir-491, hsa-mir-365a, hsa-mir-1286, hsa-mir-33b, hsa-mir-1245a, hsa-mir-1827, hsa-mir-200a, hsa-mir-1227, hsa-mir-372, hsa-mir-423, hsa-mir-519e, hsa-mir-499a, hsa-mir-1287, hsa-mir-369, hsa-mir-34c, hsa-mir-502, hsa-mir-26b, hsa-mir-374b,
hsa-mir-1296, hsa-mir-217, hsa-mir-199a-1, hsa-mir-1305, hsa-mir-421, hsa-mir-935, hsa-mir-15b, hsa-mir-433, hsa-mir-654, hsa-mir-520e, hsa-mir-299, hsa-mir-188, hsa-mir-4257, hsa-mir-520b, hsa-mir-23a, hsa-mir-29c, hsa-mir-9-1, hsa-mir-450b, hsa-mir-622, hsa-mir-125b-2, hsa-mir-603, hsa-mir-569, hsa-let-7i, hsa-mir-181c, hsa-mir-296,
hsa-mir-378b, hsa-mir-2861, hsa-mir-518b, hsa-mir-222, hsa-mir-652, hsa-mir-135b, hsa-mir-1275, hsa-mir-520c, hsa-mir-1303, hsa-mir-517c, hsa-mir-520h, hsa-mir-591, hsa-mir-885, hsa-mir-23b, hsa-mir-658, hsa-mir-655, hsa-mir-182, hsa-mir-125b-1, hsa-mir-126, hsa-mir-2110, hsa-mir-708, hsa-mir-339, hsa-mir-1247, hsa-mir-337, hsa-mir-425,
hsa-mir-363, hsa-mir-384, hsa-mir-711, hsa-mir-1183, hsa-mir-1234, hsa-mir-106b, hsa-mir-202, hsa-mir-503, hsa-mir-544b, hsa-mir-552, hsa-mir-767, hsa-mir-451a, hsa-mir-21, hsa-mir-584, hsa-mir-139, hsa-mir-1909, hsa-mir-1236, hsa-mir-490, hsa-mir-132, hsa-mir-297, hsa-mir-583, hsa-mir-186, hsa-mir-190b, hsa-mir-638, hsa-mir-455,
hsa-mir-519d, hsa-mir-146b, hsa-mir-376c, hsa-mir-195, hsa-mir-100, hsa-mir-483, hsa-mir-760, hsa-mir-499b, hsa-mir-507, hsa-mir-1-2, hsa-mir-663a, hsa-mir-513c, hsa-mir-323b, hsa-mir-495, hsa-mir-29a, hsa-mir-200c, hsa-mir-506, hsa-mir-1245b, hsa-mir-152, hsa-mir-196b, hsa-mir-601, hsa-mir-302c, hsa-mir-98, hsa-mir-501, hsa-mir-504,
hsa-mir-518e, hsa-mir-518c, hsa-mir-449c, hsa-mir-431, hsa-mir-223, hsa-mir-429, hsa-mir-134, hsa-mir-33a, hsa-mir-873, hsa-mir-671, hsa-mir-3196, hsa-mir-148a, hsa-mir-215, hsa-mir-183, hsa-mir-181a-2, hsa-mir-378g, hsa-mir-24-2, hsa-mir-1246, hsa-mir-572
